response to pheromone triggering conjugation with cellular fusion
Candida tropicalis MYA-3404, Gene Ontology annotations

Any process that results in a change in state or activity of a cell or an organism (in terms of movement, secretion, enzyme production, gene expression, etc.) as a result of a pheromone stimulus that positively regulates the process of conjugation with cellular fusion. An example of this process is found in Saccharomyces cerevisiae.

Identifier: GO:0000749
Parent terms: is a cellular response to pheromone
Regulates: positively regulates conjugation with cellular fusion
Child terms with annotated genes: mitotic cell cycle G1 arrest in response to pheromone (1)
Aspect: biological process
Evidence codes: IEA electronic annotation

Genes annotated directly: acts upstream of or within, IEA (5):
GPA2, MFALPHA, SAP30, STE2, YPS7
